Organism: Saccharomyces cerevisiae
Source: YeastEnrichr library GO Cellular Component 2018
Set type: genes annotated to a Gene Ontology cellular component

Genes (84):
- ACO1 (aconitate hydratase ACO1)
- ADH3 (alcohol dehydrogenase ADH3)
- ADK2 (adenylate kinase ADK2)
- ARG2 (acetyl-CoA:L-glutamate N-acetyltransferase)
- ARG5
- ARG7 (glutamate N-acetyltransferase)
- ARG8 (acetylornithine transaminase)
- BAT1 (branched-chain-amino-acid transaminase BAT1)
- BOL1 (Bol1p)
- BOL3 (Bol3p)
- CCA1 (tRNA adenylyltransferase)
- COA2 (Coa2p)
- COQ5 (2-hexaprenyl-6-methoxy-1,4-benzoquinone methyltransferase)
- COQ8 (protein kinase COQ8)
- COX14 (Cox14p)
- CTA1 (catalase A)
- DDL1 (putative carboxylic ester hydrolase)
- DIM1 (putative dimethyladenosine transferase)
- DLD2 (D-lactate dehydrogenase)
- FMC1 (Fmc1p)
- FUM1 (fumarase FUM1)
- GEP4 (phosphatidylglycerophosphatase)
- GLO4 (hydroxyacylglutathione hydrolase GLO4)
- GRX5 (monothiol glutaredoxin GRX5)
- GUF1 (GTPase GUF1)
- HEM1 (5-aminolevulinate synthase)
- HMI1 (ATP-dependent 3'-5' DNA helicase)
- HSP10 (Hsp10p)
- HSP78 (chaperone ATPase HSP78)
- IBA57 (Iba57p)
- ICL2 (methylisocitrate lyase ICL2)
- IDH1 (isocitrate dehydrogenase (NAD(+)) IDH1)
- IRC3 (double-stranded DNA-dependent ATPase)
- ISA1 (Fe-binding Fe/S cluster assembly protein ISA1)
- ISA2 (Isa2p)
- ISD11 (Isd11p)
- ISU1 (iron-binding protein ISU1)
- ISU2 (putative iron-binding protein ISU2)
- LAT1 (dihydrolipoyllysine-residue acetyltransferase)
- LPD1 (dihydrolipoyl dehydrogenase)
- MAM33 (Mam33p)
- MAS1 (mitochondrial processing peptidase)
- MAS2 (mitochondrial-processing protease subunit alpha)
- MCX1 (Mcx1p)
- MDH1 (malate dehydrogenase MDH1)
- MDJ1 (Mdj1p)
- MGE1 (mitochondrial nucleotide exchange factor MGE1)
- MMF1 (isoleucine biosynthesis protein MMF1)
- MNE1 (Mne1p)
- MRH4 (ATP-dependent RNA helicase)
- MSC6 (Msc6p)
- MSS116 (ATP-dependent RNA helicase)
- MSS2 (Mss2p)
- MSW1 (tryptophan--tRNA ligase MSW1)
- MTF1 (RNA polymerase specificity factor)
- MZM1 (Mzm1p)
- NDI1 (NADH-ubiquinone reductase (H(+)-translocating) NDI1)
- NFU1 (Nfu1p)
- OCT1 (metalloendopeptidase)
- PDA1 (pyruvate dehydrogenase (acetyl-transferring) subunit E1 alpha)
- PDB1 (pyruvate dehydrogenase (acetyl-transferring) subunit E1 beta)
- PDX1 (Pdx1p)
- PET117 (Pet117p)
- PET54 (Pet54p)
- PIM1 (ATP-dependent Lon protease PIM1)
- PKP1 (protein kinase PKP1)
- POS5 (NADH kinase)
- PPX1 (exopolyphosphatase)
- PTC5 (type 2C protein phosphatase PTC5)
- PTC6 (type 2C protein phosphatase PTC6)
- PUT2 (1-pyrroline-5-carboxylate dehydrogenase)
- RPM2 (ribonuclease P)
- RPO41 (DNA-directed RNA polymerase)
- SDH5 (succinate dehydrogenase assembly factor SDH5)
- SDH8 (Sdh8p)
- SOD2 (superoxide dismutase SOD2)
- SSQ1 (Hsp70 family ATPase SSQ1)
- SUN4 (putative glucosidase SUN4)
- TAM41 (putative phosphatidate cytidylyltransferase)
- TRM5 (tRNA (guanine) methyltransferase)
- YAH1 (adrenodoxin)
- YFH1 (ferroxidase)
- YHB1 (flavohemoglobin)
- ZIM17 (Zim17p)

Gene list: mitochondrial matrix (GO:0005759)
